# Sore to touch

Organism: Homo sapiens
Source: DisGeNET, all sources
Class: Sign or Symptom

Score 0.1 to 0.3 (2):
- CAPN1 (calpain 1)
- CAST (calpastatin)

Score below 0.1, mostly text-mined (54):
LEP, CAPN2, CRP, DES, ENO3, DNAJA1, HSPA1A, HSPA1B, HSPB1, MB, ACTB, ACTN3, ARSD, ALDH7A1, CA3, CAPN3, CD38, CTSD, EP300, FHL1, MSTN, GHR, GPT, HSPA4, HSPB2,
HSP90AA1, IGF1, IGF2, IGFBP4, IL6, MMP2, MMP16, SERPINB6, PKM, PRTN3, RBP4, SCD, CCL2, SELPLG, TNF, VDR, DGAT1, CTSF, HSPB3, KAT5, ERC1, METTL8, ITFG1, SFXN1, LRG1,
HSPB6, TIPRL, TRIM72, CCR2

UMLS: C0234233
